Organism: Macaca mulatta
Source: Gene Ontology annotations
Aspect: biological process
Evidence codes: IEA electronic annotation

Genes annotated directly (1):
- CCR7 (C-C motif chemokine receptor 7): involved in, IEA

GO term: positive regulation of T cell costimulation
Any process that activates or increases the frequency, rate or extent of T cell costimulation.
Identifier: GO:2000525
Synonyms: positive regulation of T cell co-stimulation; positive regulation of T lymphocyte costimulation; positive regulation of T-cell co-stimulation; positive regulation of T-cell costimulation; positive regulation of T-lymphocyte costimulation
Parent terms: is a positive regulation of T cell activation; is a regulation of T cell costimulation
Regulates: positively regulates T cell costimulation
